# Proteinuria

Organism: Homo sapiens
Source: Enrichr library Jensen DISEASES
Set type: genes associated with a disease
Resource: http://diseases.jensenlab.org/

Genes (24):
AMN, ANXA7, CD48, CD55, CD59, CUBN, CYLD, EPHA1, EPO, FGF23, FLT1, KIRREL1, MYBPH, PGF, PIGA, PIGN, PLA2G1B, PLA2R1, PTH, SERPINB7, SMPDL3B, SPG7, THY1, TNS2
